# Degeneration of lumbar intervertebral disc

Organism: Homo sapiens
Source: DisGeNET, all sources
Class: Disease or Syndrome

Score below 0.1, mostly text-mined (50):
VDR, COL9A2, CILP, COL9A3, MMP3, GDF5, ACAN, IL1B, IL6, TNF, TNFSF10, AKT1, AKT2, FAS, CDKN2A, COL1A1, COL11A1, CSF2, CCN2, PTK2B, FGFR1, FGFR3, GSR, HIF1A, IL1A,
IL4, IL10, LAMC2, LEP, MMP1, MMP2, MMP13, NOS3, TGFB1, TP53, TRP-TGG3-1, TRPC3, VEGFA, PPM1D, TNFRSF10A, IL18RAP, CHST3, ADAMTS4, ADAMTS3, ADAMTS5, SIRT1, ASPN, TSLP, MIR589, H3P10

UMLS: C0263874
